Gene list: regulation of mitotic sister chromatid segregation (GO:0033047)
Species: Caenorhabditis elegans
Database: WormEnrichr library Coexpression Predicted GO Biological Process 2018
Set type: genes predicted for the term from their co-expression with genes already linked to it

Genes (200):
ama-1, ani-1, apc-1, apc-17, apr-1, arid-1, aspm-1, athp-2, atl-1, atm-1, bmk-1, cand-1, capg-1, ccar-1, cdk-2, cdt-2, cid-1, cku-70, cmtr-1, coh-3, cpsf-1, crml-1, ctf-4, cyk-4, dcr-1,
ddx-15, depd-5, dhc-1, dna-2, dog-1, dpy-28, drh-3, drp-1, dsh-2, ect-2, eel-1, efl-1, eftu-2, egl-45, ego-1, emb-5, ergo-1, etc-1, evl-14, F25G6.9, fcd-2, gcn-2, gex-3, gip-1, glp-1,
gon-4, hat-1, hcf-1, hcp-1, hcp-2, hcp-4, hcp-6, him-1, him-17, hira-1, hsr-9, htp-3, icp-1, imb-2, imb-3, ints-1, isw-1, kle-2, klp-18, klp-19, knl-1, let-363, let-418, let-711, let-765,
lex-1, lin-13, lin-35, lin-36, lin-38, lin-5, lin-65, mat-1, mat-3, math-33, mcd-1, mcm-10, mcm-4, mcm-7, mel-28, mes-3, mes-4, met-2, mog-1, mre-11, msh-2, msh-5, msh-6, mtr-4, mus-101,
mut-7, nasp-2, nfi-1, nmy-2, nop-1, npp-1, npp-10, npp-11, npp-14, npp-15, npp-21, npp-3, npp-6, npp-7, npp-8, par-4, parg-1, pbrm-1, pfs-2, phf-10, pig-1, plk-1, pola-1, pold-1, pole-1,
polq-1, prp-8, psme-4, rad-50, rae-1, rga-3, rga-4, rgr-1, rha-1, rict-1, rnr-1, rod-1, rpn-2, rrf-1, rrf-3, scc-1, scc-2, scc-3, sdc-1, sep-1, set-2, set-9, sftb-1, sin-3, sinh-1,
skp-1, smc-4, smgl-2, snf-6, snrp-200, soap-1, spd-5, spr-5, spt-16, spt-5, srgp-1, ssl-1, sur-2, syf-1, syf-3, T16G12.6, taf-1, taf-2, taf-6.2, tam-1, tbcd-1, tbck-1, teg-4, tftc-3, thoc-1,
thoc-2, tim-1, tlk-1, toe-1, top-2, tpp-2, tra-2, trr-1, uba-2, ubq-1, ubr-1, ubr-5, ulp-2, unc-40, unc-71, vps-18, wapl-1, wnk-1, wrn-1, xpd-1, xpo-1, zen-4, znfx-1, zyg-12, zyg-9
